regulation of synaptic transmission, glycinergic
Rattus norvegicus, Gene Ontology annotations

Any process that modulates the frequency, rate or extent of glycinergic synaptic transmission. Glycinergic synaptic transmission is the process of communication from a neuron to another neuron across a synapse using the neurotransmitter glycine.

Identifier: GO:0060092
Parent terms: is a modulation of chemical synaptic transmission
Regulates: regulates synaptic transmission, glycinergic
Child terms with annotated genes: positive regulation of synaptic transmission, glycinergic (1)
Aspect: biological process
Evidence codes: IEA electronic annotation; ISO sequence orthology; ISS sequence or structural similarity

Genes annotated directly (1):
- Slc6a9 (solute carrier family 6 member 9): involved in, ISS; IEA; ISO

Further genes annotated to more specific terms (1):
Slc7a10
